M1 macrophage, Breast, Breast Cancer
Homo sapiens, CellMarker 2.0

Cell Ontology: CL:0000863
Papers: A single-cell map of intratumoral changes during anti-PD1 treatment of patients with breast cancer. Nature medicine 2021 (PMID 33958794)
Tissue: Breast
Condition: Breast Cancer

Marker genes (3):
- CXCL9 (C-X-C motif chemokine ligand 9): experiment (PMID 33958794)
- CXCL10 (C-X-C motif chemokine ligand 10): experiment (PMID 33958794)
- SOCS3 (suppressor of cytokine signaling 3): experiment (PMID 33958794)
